# Glycogen storage disease type 3

Organism: Homo sapiens
Source: Enrichr library Rare Diseases GeneRIF ARCHS4 Predictions
Set type: genes associated with a disease
Resource: https://www.ncbi.nlm.nih.gov/gene/about-generif

Genes (200):
COX6A2, MACROD1, ATP2A1, ANKRD2, FLII, TRIP10, WI2-1896O14.1, MYOZ3, ASB2, CKMT2, PERM1, RPL3L, LRRC2, RP5-966M1.6, RBM24, SLC4A2, TCAP, CORO6, ACHE, MYOM2, MYL3, MYL11, PDE4DIP, LRRC39, ABCD1,
SMYD1, DNASE1L1, KLHL40, SMCO1, CMYA5, LRRC20, ART1, COQ8A, USP13, TTN, MYPN, OGDH, CA3, ADSS1, YIPF7, ACO2, UNC45B, MYADML2, PGM1, RPL7P3, RP11-451G4.2, SGCA, CH17-472G23.4, CASQ1, JPH2,
DVL1, MYOM3, GYS1, CKM, CTDNEP1, VGLL2, XIRP2, ASB15, RAD23A, ALDH4A1, LRRC14B, RP11-766F14.2, STBD1, MYH1, UCP3, MYOZ1, SYNPO, EHBP1L1, KBTBD12, ATP2A2, PGAM2, NT5C1A, SYNM, RYR1, TCEA3,
CLCN1, PPP1R3C, TNNT1, KLHL31, PHKA1, SMPX, DCAF6, DHRS7C, SMTNL1, ENO3, MYBPC2, MYL1, SPEG, PACSIN3, RNF123, MYLK2, PRKACA, TNNI1, LDHD, TPM2, SRL, SMTNL2, ASB10, SRPK3, FHL1,
GAMT, TMEM38A, NUCB1, PPP1R3A, LMOD2, KCNJ12, PLPP7, TNNT3, TNNI2, CAVIN4, HSPB8, KLHL41, CAND2, BIN1, CLIC5, PROB1, TNNC1, SHISA4, CACNG1, MYO18B, PPDPFL, SLN, MB, AMPD1, TXLNB,
KIF1C, PEBP4, OBSCN, SGCG, SCN4A, ANKRD23, NRAP, HJV, YBX3, TRIM54, ESRRA, MYH7, SLC2A4RG, SVIL, RXRA, TRDN, PDLIM3, GPD1L, MYO18A, MSS51, LDB3, PFKFB1, SYPL2, STAC3, PTPA,
SEMA6C, FITM1, MYBPC1, MYF6, KLHL38, JPH1, EEF1A2, TMEM52, MYOM1, SH3BGR, CALML6, TNNC2, SNTA1, CLUH, ABRA, ACTA1, RTN2, DUSP13B, FHOD1, MUSTN1, FYCO1, FHL3, FXYD1, AKT1S1, FBP2,
CRAT, ACTN3, OPTN, RAB1B, HSPB6, CENPB, ZNF865, NEB, CACNA1S, MYOT, FBXO40, PRKAG3, MYH2, PTP4A3, MFN2, APOBEC2, STYXL2, DYRK1B, C10orf71, CSRP3, TMOD4, DUSP29, ACTN2, ALPK3, NFE2L1
